GO term: iron-sulfur cluster binding
Species: Bos taurus
Database: Gene Ontology annotations
Description: Binding to an iron-sulfur cluster, a combination of iron and sulfur atoms.
Identifier: GO:0051536
Synonyms: Fe/S binding; iron sulfur cluster binding; iron sulphur cluster binding; iron-sulphur cluster binding
Parent terms: is a metal cluster binding
Child terms with annotated genes: 2 iron, 2 sulfur cluster binding (23); 3 iron, 4 sulfur cluster binding (3); 4 iron, 4 sulfur cluster binding (26)
Aspect: molecular function
Evidence codes: IBA biological aspect of ancestor; IEA electronic annotation; ISS sequence or structural similarity

Genes annotated directly (2):
- NUBP1 (NUBP iron-sulfur cluster assembly factor 1, cytosolic): enables, IEA; ISS; IBA
- NUBP2 (NUBP iron-sulfur cluster assembly factor 2, cytosolic): enables, IEA; IBA

Genes annotated directly: enables, IEA (26):
AOX1 AOX2 AOX4 CDK5RAP1 CDKAL1 CIAPIN1 DPYD ELP3 ETFDH FDX1 FDX2 ISCA1 ISCA2 ISCU LIAS LOC533308 MOCS1 NDUFS1 NDUFS7 NFU1 NUBPL RSAD1 RSAD2 SDHB TYW1
XDH

Further genes annotated to more specific terms (26):
- A0A3Q1N0W0
- ACO1 (aconitase 1)
- ACO2 (aconitase 2)
- AIFM3 (AIF family member 3)
- BOLA2B (bolA family member 2B)
- CISD1 (CDGSH iron sulfur domain 1)
- CISD2 (CDGSH iron sulfur domain 2)
- CMAH (cytidine monophospho-N-acetylneuraminic acid hydroxylase)
- DPH1 (diphthamide biosynthesis 1)
- DPH2 (diphthamide biosynthesis 2)
- EXO5 (exonuclease 5)
- F1MIR1
- FXN (frataxin)
- IREB2 (iron responsive element binding protein 2)
- METTL17 (methyltransferase like 17)
- MLLT6 (MLLT6, PHD finger containing)
- MUTYH (mutY DNA glycosylase)
- NDUFS8 (NADH:ubiquinone oxidoreductase core subunit S8)
- NDUFV1 (NADH:ubiquinone oxidoreductase core subunit V1)
- NTHL1 (nth like DNA glycosylase 1)
- POLR3F (RNA polymerase III subunit F)
- PRIM2 (DNA primase subunit 2)
- RFESD (Rieske Fe-S domain containing)
- RTEL1 (regulator of telomere elongation helicase 1)
- SLC25A39 (solute carrier family 25 member 39)
- UQCRFS1 (ubiquinol-cytochrome c reductase, Rieske iron-sulfur polypeptide 1)
